Gene set: striated muscle cell development
Species: Danio rerio
Database: FishEnrichr library Phenotype GeneRIF Predicted zscore
Set type: genes predicted for the term from their co-expression with genes already linked to it

Genes (74):
acvrl1 akt2 amotl2a angptl2b cav1 cd2ap cdh2 cemip2 cers2b col18a1a creb3l2 cxcl12b dlx3b dusp6 efnb2b ephb4b erbb2 fbn3 fgf3 flncb foxc1b frem1b fzd7a gas6 gata5
gata6 gli2a gli2b gpc4 greb1 hmcn2 igf2bp1 ism1 itga5 itgb1a jam3b kdm6ba kdr krt8 lama1 lama5 lamb1a lfng mmp15b mvp myh10 myo18ab myo1cb naca net1
notch1b notch3 pard6gb pdgfra pes1 piezo1 plod1a ptch2 rock2a sec31a smad1 smo socs3a spry4 sulf1 tfap2c tp63 unc45b vclb wls wnt5b yap1 ybx1 zeb1b
